Highly expressed in Fibroblast dermal fetal
Homo sapiens, miEAA, Cellular miRNAome Highly expressed mature

microRNAs (12):
hsa-let-7a-5p, hsa-miR-100-5p, hsa-miR-127-3p, hsa-miR-143-3p, hsa-miR-191-5p, hsa-miR-199a-3p, hsa-miR-21-5p, hsa-miR-22-3p, hsa-miR-221-3p, hsa-miR-222-3p, hsa-miR-26a-5p, hsa-miR-27a-3p
